# Effector memory T cell, Blood, Chronic lymphocytic leukemia

Organism: Homo sapiens
Source: CellMarker 2.0
Tissue: Blood
Condition: Chronic lymphocytic leukemia

Marker genes (4):
- CCR7 (C-C motif chemokine receptor 7): experiment (PMID 30906665)
- CD27 (CD27 molecule): experiment (PMID 30906665)
- CD45RA: experiment (PMID 30906665)
- CD45RO: experiment (PMID 30906665)

Cell Ontology: CL:0000813
Papers: Multiparametric analysis of CD8 + T cell compartment phenotype in chronic lymphocytic leukemia reveals a signature associated with progression toward therapy. Oncoimmunology 2019 (PMID 30906665)
